Organism: Homo sapiens
Source: miEAA, NPInter mature

microRNAs (2):
hsa-miR-370-3p, hsa-miR-6893-3p

microRNA set: AC093390.1
